Compound: Tyrosinase-IN-11
Species: Homo sapiens
Database: Probes & Drugs

Targets (4):
- PPO3: biochemical pActivity 7.24
- PPO2: biochemical pActivity 7.24
- PPO1: biochemical pActivity 7.24
- PPO4: biochemical pActivity 7.24
